GO term: negative regulation of neuroblast migration
Species: Rattus norvegicus
Database: Gene Ontology annotations
Description: Any process that stops, prevents, or reduces the frequency, rate or extent of neuroblast migration.
Identifier: GO:0061855
Parent terms: is a negative regulation of cell migration; is a regulation of neuroblast migration
Regulates: negatively regulates neuroblast migration
Aspect: biological process
Evidence codes: IMP mutant phenotype

Genes annotated directly (1):
- Abcc8 (ATP binding cassette subfamily C member 8): involved in, IMP PMID:23149556
